PMC2825767__F1
Homo sapiens, Harmonizome dataset PFOCR Pathway Figure Associations 2023

Adrenal insulin signaling and glucose transport gene expression is overexpressed in the chromogranin A (Chga) knockout mouse (Pathway Figure Optical Character Recognition, )

Study: PMC2825767
Link: https://pfocr.wikipathways.org/figures/PMC2825767__F1.html
Set type: pathway

Genes (120):
- MAP3K14 (mitogen-activated protein kinase kinase kinase 14)
- FOXO1 (forkhead box O1)
- AKT2 (AKT serine/threonine kinase 2)
- PRKAA2 (protein kinase AMP-activated catalytic subunit alpha 2)
- ELK1 (ETS transcription factor ELK1)
- SOCS3 (suppressor of cytokine signaling 3)
- MAPK12 (mitogen-activated protein kinase 12)
- RHOQ (ras homolog family member Q)
- PIK3R4 (phosphoinositide-3-kinase regulatory subunit 4)
- GRB2 (growth factor receptor bound protein 2)
- AKT1 (AKT serine/threonine kinase 1)
- MAP2K6 (mitogen-activated protein kinase kinase 6)
- PRKCH (protein kinase C eta)
- IKBKB (inhibitor of nuclear factor kappa B kinase subunit beta)
- MAPK7 (mitogen-activated protein kinase 7)
- PRKCD (protein kinase C delta)
- MAPK14 (mitogen-activated protein kinase 14)
- PTPN11 (protein tyrosine phosphatase non-receptor type 11)
- SOST (sclerostin)
- PTPN1 (protein tyrosine phosphatase non-receptor type 1)
- IRS2 (insulin receptor substrate 2)
- MAP3K9 (mitogen-activated protein kinase kinase kinase 9)
- TSC1 (TSC complex subunit 1)
- PIK3C2A (phosphatidylinositol-4-phosphate 3-kinase catalytic subunit type 2 alpha)
- CAP1 (cyclase associated actin cytoskeleton regulatory protein 1)
- MINK1 (misshapen like kinase 1)
- GYS1 (glycogen synthase 1)
- MAP3K4 (mitogen-activated protein kinase kinase kinase 4)
- RPS6KA3 (ribosomal protein S6 kinase A3)
- MAP2K1 (mitogen-activated protein kinase kinase 1)
- PPP1CC (protein phosphatase 1 catalytic subunit gamma)
- GYG1 (glycogenin 1)
- PIK3CA (phosphatidylinositol-4,5-bisphosphate 3-kinase catalytic subunit alpha)
- MAP3K11 (mitogen-activated protein kinase kinase kinase 11)
- MAPK13 (mitogen-activated protein kinase 13)
- MAP4K3 (mitogen-activated protein kinase kinase kinase kinase 3)
- PTEN (phosphatase and tensin homolog)
- SNAP25 (synaptosome associated protein 25)
- JUN (Jun proto-oncogene, AP-1 transcription factor subunit)
- MAP2K2 (mitogen-activated protein kinase kinase 2)
- PRKCZ (protein kinase C zeta)
- MAP4K4 (mitogen-activated protein kinase kinase kinase kinase 4)
- MAPK4 (mitogen-activated protein kinase 4)
- GRB10 (growth factor receptor bound protein 10)
- RAC1 (Rac family small GTPase 1)
- PRKCQ (protein kinase C theta)
- PIK3C3 (phosphatidylinositol 3-kinase catalytic subunit type 3)
- STXBP1 (syntaxin binding protein 1)
- FLOT1 (flotillin 1)
- RAC2 (Rac family small GTPase 2)
- MAP3K7 (mitogen-activated protein kinase kinase kinase 7)
- MAP2K4 (mitogen-activated protein kinase kinase 4)
- EHD2 (EH domain containing 2)
- RPS6KB1 (ribosomal protein S6 kinase B1)
- GSK3B (glycogen synthase kinase 3 beta)
- INSR (insulin receptor)
- MAP3K6 (mitogen-activated protein kinase kinase kinase 6)
- PIK3C2G (phosphatidylinositol-4-phosphate 3-kinase catalytic subunit type 2 gamma)
- PRKCA (protein kinase C alpha)
- MAPK3 (mitogen-activated protein kinase 3)
- MAPK1 (mitogen-activated protein kinase 1)
- RPS6KA6 (ribosomal protein S6 kinase A6)
- MAP4K1 (mitogen-activated protein kinase kinase kinase kinase 1)
- PDPK1 (3-phosphoinositide dependent protein kinase 1)
- PTPRF (protein tyrosine phosphatase receptor type F)
- FLOT2 (flotillin 2)
- MAP3K1 (mitogen-activated protein kinase kinase kinase 1)
- STXBP2 (syntaxin binding protein 2)
- SGK2 (serum/glucocorticoid regulated kinase 2)
- RHOJ (ras homolog family member J)
- MAPK10 (mitogen-activated protein kinase 10)
- GAB1 (GRB2 associated binding protein 1)
- KIF3A (kinesin family member 3A)
- ARF1 (ARF GTPase 1)
- MAPK6 (mitogen-activated protein kinase 6)
- CBL (Cbl proto-oncogene)
- SOS2 (SOS Ras/Rho guanine nucleotide exchange factor 2)
- PIK3R2 (phosphoinositide-3-kinase regulatory subunit 2)
- MAP3K5 (mitogen-activated protein kinase kinase kinase 5)
- MAP3K8 (mitogen-activated protein kinase kinase kinase 8)
- MAP2K3 (mitogen-activated protein kinase kinase 3)
- GYS2 (glycogen synthase 2)
- SLC2A4 (solute carrier family 2 member 4)
- MAP3K12 (mitogen-activated protein kinase kinase kinase 12)
- TRIB3 (tribbles pseudokinase 3)
- CRK (CRK proto-oncogene, adaptor protein)
- RRAD (RRAD, Ras related glycolysis inhibitor and calcium channel regulator)
- ENPP1 (ectonucleotide pyrophosphatase/phosphodiesterase 1)
- TBC1D4 (TBC1 domain family member 4)
- INPPL1 (inositol polyphosphate phosphatase like 1)
- RPS6KB2 (ribosomal protein S6 kinase B2)
- SH2B2 (SH2B adaptor protein 2)
- RAB4A (RAB4A, member RAS oncogene family)
- PRKCI (protein kinase C iota)
- EHD1 (EH domain containing 1)
- MAP3K13 (mitogen-activated protein kinase kinase kinase 13)
- MAP3K10 (mitogen-activated protein kinase kinase kinase 10)
- SRF (serum response factor)
- STXBP3 (syntaxin binding protein 3)
- MAP4K2 (mitogen-activated protein kinase kinase kinase kinase 2)
- SHC2 (SHC adaptor protein 2)
- IRS4 (insulin receptor substrate 4)
- FOS (Fos proto-oncogene, AP-1 transcription factor subunit)
- MAP2K7 (mitogen-activated protein kinase kinase 7)
- MAPK11 (mitogen-activated protein kinase 11)
- MAP3K3 (mitogen-activated protein kinase kinase kinase 3)
- RHEB (Ras homolog, mTORC1 binding)
- TSC2 (TSC complex subunit 2)
- STXBP4 (syntaxin binding protein 4)
- MAP3K2 (mitogen-activated protein kinase kinase kinase 2)
- GRB14 (growth factor receptor bound protein 14)
- XBP1 (X-box binding protein 1)
- MAP2K5 (mitogen-activated protein kinase kinase 5)
- LIPE (lipase E, hormone sensitive type)
- MAPK9 (mitogen-activated protein kinase 9)
- SHC3 (SHC adaptor protein 3)
- SNAP23 (synaptosome associated protein 23)
- PIK3CB (phosphatidylinositol-4,5-bisphosphate 3-kinase catalytic subunit beta)
- VAMP2 (vesicle associated membrane protein 2)
- PIK3CG (phosphatidylinositol-4,5-bisphosphate 3-kinase catalytic subunit gamma)
